Organism: Rattus norvegicus
Source: Reactome, Enrichment Map gene sets
Note: members projected from human orthologs

Genes (31):
ENSRNOG00000065908, Lck, RT1-Ba, RT1-Db2, Trav19, RT1-Ha, Zap70, Cd247, Plcg1, ENSRNOG00000065955, RT1-Bb, Grap2, Cd101, Cd3d, Pak2, Lat, ENSRNOG00000070909, Nck1, Lcp2, Cd4, Cd3e, Plcg2, Itk, Fyb1, Pak3,
Pak1, RT1-Db1, RT1-Hb-ps1, Trbv16, Cd3g, RT1-Da

Pathway: Generation of second messenger molecules
Identifier: 10185103
